# 160 min post first-cleavage Ce

Organism: Caenorhabditis elegans
Source: WormBase development annotations

The time period encompassing the 160th minute post first cleavage at 20 Centigrade with respect to Sulston's lineage tree.

Genes expressed at this stage: WBPaper00040986 (102):
hnd-1 tlp-1 sdz-38 R144.3 ZK185.1 hlh-26 vab-7 pes-1 ceh-21 ceh-27 hmg-11 hsp-3 F38C2.7 tbx-9 hlh-1 sup-37 B0310.2 cwn-1 myrf-2 sma-9 pgp-3 mml-1 cnd-1 eef-1A.1 pbrm-1
nhr-25 lir-2 alr-1 hlh-3 dsl-1 swsn-7 cdc-5L mir-57 tbx-38 pgp-2 ref-1 lin-1 madf-10 gadr-1 eor-1 lin-11 attf-4 pha-4 lsy-27 lin-13 isw-1 egl-5 zip-9 tbx-11 elt-1
ceh-32 dve-1 moe-3 saeg-2 sdz-28 end-3 skr-8 fkh-4 tbx-8 ref-2 die-1 nhr-2 T22C8.3 C50F7.5 nfyb-1 attf-2 elt-7 egl-27 ceh-36 rbm-26 nhr-57 his-72 ceh-6 nob-1 lin-26
dhhc-10 nhr-69 ceh-43 pax-3 aptf-4 mab-5 nhr-68 irx-1 nhr-79 mep-1 lin-39 C25D7.10 unc-130 tps-2 tbx-37 cep-1 pal-1 glp-1 hmg-1.2 end-1 sea-1 F16B12.6 elt-6 sdc-2 elt-2
F21D5.9 dpl-1

Identifier: WBls:0000271
Parent terms: is a occurrent; is a C. elegans life stage occurring during gastrulation; part of gastrulating embryo Ce
